Set: TG(22:4(7Z,10Z,13Z,16Z)/24:0/20:5(5Z,8Z,11Z,14Z,17Z))
Species: Homo sapiens
Database: Harmonizome dataset HMDB Metabolites of Enzymes
Link: http://www.hmdb.ca/metabolites/HMDB54699
Set type: metabolite
Association: protein-metabolite associations by manual literature curation
Measurement: association by literature curation

Genes (34):
PNLIPRP2, PNPLA4, MOGAT1, PNLIP, MOGAT2, DGAT1, APOE, LIPG, DGAT2, MGLL, APOA5, MTTP, LIPF, CPT2, MOGAT3, CPT1A, LIPC, PLB1, LPL, APOB, CPT1B, P4HB, PNPLA3, APOC3, CEL,
CD36, SLC27A1, LIPA, APOA1, APOA4, CES1, CETP, LIPE, PNLIPRP1
